Relations of Homo sapiens ZC3H12A in curated interaction databases, through Pathway Commons

ZC3H12A interacts with AHSP (IntAct/BioGRID/HPRD) [PMID 16189514, 25416956]; AIMP2 (IntAct/BioGRID) [PMID 21900206]; BTRC (IntAct/BioGRID) [PMID 21900206, 21988832, 24270572]; CEBPB (BioGRID) [PMID 28328949]; CYFIP2 (BioGRID) [PMID 21988832]; DNAJB13 (IntAct/BioGRID) [PMID 32296183]; EP300 (BioGRID) [PMID 21988832]; ESR2 (BioGRID) [PMID 29509190]; FZR1 (BioGRID) [PMID 33306668]; HIF1A (BioGRID) [PMID 24048733]; IKBKB (IntAct) [PMID 22037600]; IKBKE (BioGRID) [PMID 29920243]; IKBKG (IntAct/BioGRID) [PMID 24270572, 25861989]; IL1B (BioGRID) [PMID 19909337]; IL6 (BioGRID) [PMID 29743536]; IRAK2 (IntAct/BioGRID) [PMID 21903422]; IRF3 (BioGRID) [PMID 29920243]; KPNA2 (BioGRID) [PMID 21988832]; MAVS (BioGRID) [PMID 29920243]; NFKBID (BioGRID) [PMID 29471506]; NFKBIZ (BioGRID) [PMID 29471506]; P4HA3 (IntAct/BioGRID) [PMID 25416956, 32296183]; RAVER2 (BioGRID) [PMID 35831314]; RIGI (BioGRID) [PMID 32513696]; SHBG (BIND/HPRD) [PMID 15862967].
ZC3H12A interacts with SMAD3 (IntAct/BioGRID) [PMID 21988832]; TANK (IntAct/BioGRID/HPRD) [PMID 16189514, 25861989]; TBK1 (BioGRID) [PMID 29920243]; TRAF3 (BioGRID) [PMID 29920243]; TRAF6 (BioGRID) [PMID 25861989]; TRIM55 (IntAct/BioGRID) [PMID 31391242]; TRIM63 (IntAct/BioGRID) [PMID 31391242]; UBC (BioGRID) [PMID 21115689, 24270572]; USP10 (IntAct/BioGRID) [PMID 24270572, 25861989]; XPO1 (BioGRID) [PMID 26673895]; ZC3H12D (BioGRID) [PMID 26134560].
ZC3H12A is in a complex with ZC3H12D (CORUM) [PMID 26134560].